ZNF443 (zinc finger protein 443)
Homo sapiens, ChEA3, GTEx co-expression library

Content: the 300 genes whose expression follows the factor's most closely across GTEx samples

Co-expressed genes (300):
ZNF799, TYW5, KBTBD7, ZNF780A, ZSWIM3, TMEM260, ZNF230, SLC25A40, GEMIN7-AS1, TAS2R40, ZBTB3, ZNF564, ZNF701, NMI, KCNH7, BCDIN3D, LHX4, DYTN, CLEC4D, GCA, TLR5, ASB7, RNASEL, TRIM34, PIK3CD-AS1,
NSUN3, ZNF763, KLLN, LINC01907, SNX11, TIRAP, PPP1R3D, NLRC4, CYP1B1-AS1, MCEMP1, TLR8, HAUS4, CCDC125, AOAH-IT1, KIN, NUDT5, ALG6, IL1R2, ZNF93, ZNF816, P2RY13, DCP2, NUDT16L2P, ZNF490, TTC9C,
ACBD6, MAPK14, ARL11, CLEC6A, RMI1, VNN2, AQP9, ZSCAN16, MSL3, GPR141, SORL1, TLR6, TASL, PDSS1, CIDEB, ZNF429, SELL, VIM-AS1, IL10RB, CLEC4E, TAPT1-AS1, HCG27, RGS18, IRF2, ZNF557,
CARD8-AS1, LAT2, LMNB1, ZNF14, SWSAP1, LILRA5, ZNF674, KCNE3, FLOT2, ST20, NLRP12, RAB19, KCNE1, TMEM169, PLXNC1, TLR1, MED18, SRGN, CEACAM4, RINL, KIAA0825, NCF4-AS1, NAIP, SPATA1, DHRS13,
GNAT2, FFAR3, IL18RAP, AIM2, MSRB1, ZKSCAN7, MKNK1-AS1, APAF1, EED, MTERF1, SCLT1, LINC01271, UBXN2B, SCYL3, ZNF354A, NAT1, ALPK1, ZSCAN32, ALOX5AP, RAB33B, H3-3A, SLC12A9, FASTKD3, LCP1, RALB,
B9D2, FRAT1, PTAFR, PEAK3, SULT1B1, BASP1-AS1, ZBTB34, DGUOK-AS1, AP4B1-AS1, OR13A1, SERPINE3, ZNF341-AS1, ARPC5, LINC01547, ZNF350, ZNF222, TPK1, C5orf67, ENTPD7, MXD3, CTBS, RP2, HK3, CDC123, GPR42,
CRLF3, CD53, MNDA, CEP19, LIPN, UBR5-DT, DCLRE1C, TREML2, KCNJ2, FAM151B, ZNF691, LINC01410, VNN1, FADD, CMTM6, SLC31A2, TMED8, SLC22A4, NFAM1, TMEM216, FCGR1BP, OLAH, KCTD21, ALPL, BATF,
IGSF6, METTL4, PPM1M, TIFA, CAP1, CNEP1R1, ZNF776, GAPT, IRAK4, USP10, SH2D4B, MRPL53, ZNF180, GTF2H2C, FPR2, C16orf54, FPR1, S1PR4, TIPE2, CGAS, ARHGDIB, EVI2B, GLT1D1, MANSC1, TLR8-AS1,
CLRN1-AS1, ZNF630, TRIM25, PIRAT1, PYGL, SEMA4A, SMIM34, GPR160, LINC00243, SPINK8, HYCC2, ARMC7, RBM15-AS1, PLBD1, SIRPB2, MYD88, CD300LD, FUT7, ASTE1, DENND10, CD58, LY96, S100A12, FGR, CYB5R4,
LINC00593, FSAF1, ZNF613, ANXA3, CXCR2, FRAT2, ZNF852, ZNF341, CSF3R, NME8, TMEM33, AFTPH, PUS10, VPS9D1-AS1, LILRP2, CAPZA1, TNFRSF10C, GDAP2, MITD1, S100A9, SAMSN1, ZNF319, PLBD1-AS1, AP5B1, SLCO4C1,
CYBC1, ZNF396, NUMB, ZNF552, FBXO48, TAAR1, RSBN1L, TRIM21, RPS6KA1, C14orf93, LILRA6, LINC02218, VCPKMT, PFKFB4, RAB3D, VSIR, IFITM2, ZDHHC12, PGGT1B, IRAG2, XKR8, IL18R1, C19orf38, CLEC1B, LINC00528,
LINC02285, MYCBP, GIMAP2, NRBF2, ZNF467, FCGR2A, ZNF417, GRB2, ARPC3, ANP32A, SIGLEC9, ARMH2, MIA2, CLEC12A, MMP25, C3orf62, TNFSF13B, PGD, ISL2, ZNF845, PIGB, TMCO6, ARL6IP6, MOB3A, LINC01506
